Set: Histidine kinase/HSP90-like ATPase
Species: Saccharomyces cerevisiae
Database: YeastEnrichr library InterPro Domains 2019
Set type: genes whose proteins contain a domain or belong to a family

Genes (10):
- HSP82 (Hsp90 family chaperone HSP82)
- SLN1 (histidine kinase)
- MLH1 (mismatch repair ATPase MLH1)
- TOP2 (DNA topoisomerase 2)
- MLH2 (mismatch repair protein MLH2)
- MLH3 (mismatch repair protein MLH3)
- HSC82 (Hsp90 family chaperone HSC82)
- PMS1 (ATP-binding mismatch repair protein)
- PKP1 (protein kinase PKP1)
- PKP2 (protein kinase PKP2)
